Microcornea, Rod-Cone Dystrophy, Cataract, and Posterior Staphyloma 1
Homo sapiens, Rat Genome Database disease ontology annotations

Identifier: DOID:9008938
Synonyms: MRCS1
Parent terms: is a cone-rod dystrophy; is a corneal disease; is a cataract
Evidence codes: IAGP association of genotype and phenotype

Genes annotated directly (1):
- ARL2 (ARF like GTPase 2): IAGP from OMIM
